Relations of Homo sapiens MTERF4 in curated interaction databases, through Pathway Commons

MTERF4 interacts with APEX1 (BioGRID) [PMID 28986522]; APP (BioGRID) [PMID 21832049]; ATP5F1B (IntAct) [PMID 28892042]; ATXN1 (IntAct/BioGRID/HPRD) [PMID 16713569]; BANP (IntAct/BioGRID) [PMID 32296183]; C1QBP (IntAct) [PMID 28892042]; CA10 (IntAct/BioGRID) [PMID 26186194, 28514442, 33961781]; CIDEB (IntAct/BioGRID) [PMID 32296183]; CRYAA (BioGRID) [PMID 24453475]; DDX28 (IntAct) [PMID 28892042]; DGAT2L6 (IntAct/BioGRID) [PMID 32296183]; DLAT (IntAct) [PMID 28892042]; DLD (IntAct) [PMID 28892042]; DLST (IntAct) [PMID 28892042]; EMD (IntAct/BioGRID) [PMID 32296183]; ERAL1 (IntAct) [PMID 28892042]; ESR2 (BioGRID) [PMID 29509190]; FASTKD2 (IntAct) [PMID 28892042]; FOS (IntAct/BioGRID) [PMID 20195357]; HADHA (IntAct) [PMID 28892042]; HSCB (IntAct/BioGRID) [PMID 28380382]; HSPA5 (IntAct) [PMID 28892042]; HSPA9 (IntAct) [PMID 28892042]; HSPD1 (IntAct) [PMID 28892042]; INSL3 (IntAct/BioGRID) [PMID 26186194, 28514442, 33961781].
MTERF4 interacts with KBTBD7 (IntAct/BioGRID) [PMID 28514442, 33961781]; LRPPRC (IntAct) [PMID 28892042]; MALSU1 (IntAct) [PMID 28892042]; MCAT (IntAct) [PMID 28892042]; MIEF1 (IntAct) [PMID 28892042]; MND1 (IntAct/BioGRID) [PMID 28514442, 33961781]; MRM3 (IntAct) [PMID 28892042]; MRPL12 (IntAct/BioGRID) [PMID 28514442, 33961781]; MRPL58 (IntAct/BioGRID) [PMID 20186120]; MTERF3 (IntAct) [PMID 28892042]; MTG2 (IntAct) [PMID 28892042]; NDUFAB1 (IntAct) [PMID 28892042]; NOA1 (IntAct) [PMID 28892042]; NSUN4 (IntAct/DIP) [PMID 22949673, 23022348, 28892042]; OGDH (IntAct) [PMID 28892042]; OSGIN1 (IntAct/BioGRID) [PMID 32296183]; PDHA1 (IntAct) [PMID 28892042]; PDHB (IntAct) [PMID 28892042]; PDK1 (IntAct) [PMID 28892042]; PDK2 (IntAct) [PMID 28892042]; PDK3 (IntAct) [PMID 28892042]; PLEKHA4 (BioGRID) [PMID 31091453]; POLRMT (IntAct) [PMID 28892042]; PTCD1 (IntAct) [PMID 28892042]; REXO4 (BioGRID) [PMID 33961781].
MTERF4 interacts with SLIRP (IntAct) [PMID 28892042]; TFB1M (IntAct) [PMID 28892042]; TNFRSF10D (IntAct/BioGRID) [PMID 32296183]; UBC (BioGRID) [PMID 23314748]; YARS2 (IntAct) [PMID 28892042]; YBX1 (IntAct) [PMID 28892042]; ZRANB1 (BioGRID) [PMID 35944360].
MTERF4 is affected by S-adenosyl-L-methionine (IntAct) [PMID 14681455, 22949673, 34315873, 34609277].
MTERF4 is in a complex with NSUN4 (IntAct) [PMID 14681455, 22949673, 34315873, 34609277].